Organism: Canis lupus familiaris
Source: Gene Ontology annotations
Aspect: biological process
Evidence codes: IBA biological aspect of ancestor; IEA electronic annotation

Genes annotated directly (3):
- GPER1 (G protein-coupled estrogen receptor 1): involved in, IBA; IEA
- SSTR2 (somatostatin receptor 2): involved in, IBA; IEA
- SSTR1 (somatostatin receptor 1): involved in, IBA; IEA

Genes annotated directly: involved in, IEA (12):
- CCDC62 (coiled-coil domain containing 62)
- CRHBP (corticotropin releasing hormone binding protein)
- EGFR (epidermal growth factor receptor)
- ESR1 (estrogen receptor 1)
- ESR2 (estrogen receptor 2)
- MIMS2 (mitochondrial inner membrane scaffold 2)
- MYOD1 (myogenic differentiation 1)
- MYOG (myogenin)
- POU4F1 (POU class 4 homeobox 1)
- RUVBL2 (RuvB like AAA ATPase 2)
- SFRP1 (secreted frizzled related protein 1)
- ZNF703 (zinc finger protein 703)

GO term: cellular response to estradiol stimulus
Any process that results in a change in state or activity of a cell (in terms of movement, secretion, enzyme production, gene expression, etc.) as a result of stimulus by estradiol, a C18 steroid hormone hydroxylated at C3 and C17 that acts as a potent estrogen.
Identifier: GO:0071392
Synonyms: cellular response to E2 stimulus
Parent terms: is a response to estradiol; is a cellular response to lipid; is a cellular response to oxygen-containing compound
